Organism: Homo sapiens
Source: Gene Ontology annotations
Aspect: biological process
Evidence codes: ISS sequence or structural similarity

Genes annotated directly (1):
- SRGN (serglycin): involved in, ISS

GO term: T cell secretory granule organization
A process that is carried out at the cellular level which results in the assembly, arrangement of constituent parts, or disassembly of a secretory granule in a T cell. A secretory granule is a small subcellular vesicle, surrounded by a membrane, that is formed from the Golgi apparatus and contains a highly concentrated protein destined for secretion.
Identifier: GO:0033371
Synonyms: T cell secretory granule organisation; T lymphocyte secretory granule organization; T-cell secretory granule organization; T-lymphocyte secretory granule organization
Parent terms: is a secretory granule organization
Child terms with annotated genes: protein localization to T cell secretory granule (1)
